Organism: Homo sapiens
Source: Gene Ontology annotations
Aspect: molecular function
Evidence codes: EXP inferred from experiment; IBA biological aspect of ancestor; IDA direct assay; IEA electronic annotation; IMP mutant phenotype

Genes annotated directly (1):
- AGA (aspartylglucosaminidase): enables, IDA PMID:1281977; EXP PMID:1703489; IMP PMID:1904874; EXP PMID:2401370; 2 more

Shown not to apply (1):
- ASRGL1 (asparaginase and isoaspartyl peptidase 1): enables, IDA PMID:19839645

GO term: N4-(beta-N-acetylglucosaminyl)-L-asparaginase activity
Catalysis of the reaction: N(4)-(beta-N-acetyl-D-glucosaminyl)-L-asparagine + H2O = N-acetyl-beta-D-glucosaminylamine + L-aspartate + H+.
Identifier: GO:0003948
Parent terms: is a hydrolase activity, acting on carbon-nitrogen (but not peptide) bonds, in linear amides
